# neuronal cell body (GO:0043025)

Organism: Mus musculus
Source: miEAA, GO Annotations indirect mature

microRNAs (479):
mmu-let-7a-5p, mmu-let-7b-5p, mmu-let-7c-5p, mmu-let-7d-5p, mmu-let-7e-5p, mmu-let-7f-5p, mmu-let-7g-5p, mmu-let-7i-5p, mmu-miR-101a-3p, mmu-miR-101b-3p, mmu-miR-103-3p, mmu-miR-105, mmu-miR-106a-5p, mmu-miR-106b-5p, mmu-miR-107-3p, mmu-miR-10a-5p, mmu-miR-10b-5p, mmu-miR-1187, mmu-miR-1188-5p, mmu-miR-1190, mmu-miR-1192, mmu-miR-1194, mmu-miR-1195, mmu-miR-1198-5p, mmu-miR-1199-5p,
mmu-miR-122-5p, mmu-miR-1224-5p, mmu-miR-124-3p, mmu-miR-124-5p, mmu-miR-125a-5p, mmu-miR-125b-2-3p, mmu-miR-125b-5p, mmu-miR-126a-3p, mmu-miR-126a-5p, mmu-miR-127-5p, mmu-miR-128-3p, mmu-miR-129-1-3p, mmu-miR-129-2-3p, mmu-miR-129-5p, mmu-miR-1306-5p, mmu-miR-130a-3p, mmu-miR-130b-3p, mmu-miR-132-3p, mmu-miR-133a-3p, mmu-miR-133b-3p, mmu-miR-134-5p, mmu-miR-136-5p, mmu-miR-139-5p, mmu-miR-140-5p, mmu-miR-141-3p,
mmu-miR-141-5p, mmu-miR-142a-3p, mmu-miR-142a-5p, mmu-miR-143-3p, mmu-miR-143-5p, mmu-miR-144-3p, mmu-miR-145a-5p, mmu-miR-146a-3p, mmu-miR-146a-5p, mmu-miR-146b-5p, mmu-miR-148a-3p, mmu-miR-148b-3p, mmu-miR-149-5p, mmu-miR-150-5p, mmu-miR-152-3p, mmu-miR-153-3p, mmu-miR-155-3p, mmu-miR-155-5p, mmu-miR-15a-5p, mmu-miR-15b-5p, mmu-miR-16-5p, mmu-miR-17-3p, mmu-miR-17-5p, mmu-miR-181a-5p, mmu-miR-181b-5p,
mmu-miR-182-3p, mmu-miR-183-5p, mmu-miR-184-3p, mmu-miR-1843a-5p, mmu-miR-1843b-5p, mmu-miR-185-5p, mmu-miR-186-5p, mmu-miR-188-5p, mmu-miR-1894-3p, mmu-miR-1894-5p, mmu-miR-1896, mmu-miR-1897-5p, mmu-miR-18a-5p, mmu-miR-18b-5p, mmu-miR-1903, mmu-miR-1906, mmu-miR-1907, mmu-miR-190a-5p, mmu-miR-190b-5p, mmu-miR-1912-3p, mmu-miR-1927, mmu-miR-1930-5p, mmu-miR-1931, mmu-miR-1933-3p, mmu-miR-1934-5p,
mmu-miR-1938, mmu-miR-194-5p, mmu-miR-1941-5p, mmu-miR-1942, mmu-miR-1943-5p, mmu-miR-1949, mmu-miR-1950, mmu-miR-1954, mmu-miR-1955-3p, mmu-miR-1955-5p, mmu-miR-1958, mmu-miR-195a-5p, mmu-miR-1960, mmu-miR-1961, mmu-miR-1969, mmu-miR-1970, mmu-miR-1971, mmu-miR-1981-5p, mmu-miR-1983, mmu-miR-199a-3p, mmu-miR-199a-5p, mmu-miR-19a-3p, mmu-miR-19b-3p, mmu-miR-1a-3p, mmu-miR-1b-5p,
mmu-miR-200a-3p, mmu-miR-200b-3p, mmu-miR-200c-3p, mmu-miR-200c-5p, mmu-miR-201-5p, mmu-miR-202-5p, mmu-miR-203-3p, mmu-miR-204-5p, mmu-miR-205-5p, mmu-miR-206-3p, mmu-miR-207, mmu-miR-208a-5p, mmu-miR-20a-5p, mmu-miR-20b-5p, mmu-miR-210-3p, mmu-miR-211-5p, mmu-miR-212-5p, mmu-miR-2136, mmu-miR-214-3p, mmu-miR-216a-5p, mmu-miR-216b-5p, mmu-miR-218-5p, mmu-miR-2183, mmu-miR-21a-3p, mmu-miR-21a-5p,
mmu-miR-22-3p, mmu-miR-22-5p, mmu-miR-223-3p, mmu-miR-224-5p, mmu-miR-23a-3p, mmu-miR-23b-3p, mmu-miR-24-3p, mmu-miR-25-3p, mmu-miR-26a-5p, mmu-miR-27a-3p, mmu-miR-27b-3p, mmu-miR-290a-3p, mmu-miR-290a-5p, mmu-miR-291a-3p, mmu-miR-291b-3p, mmu-miR-292a-3p, mmu-miR-292a-5p, mmu-miR-294-3p, mmu-miR-295-3p, mmu-miR-296-3p, mmu-miR-297a-5p, mmu-miR-297b-3p, mmu-miR-297b-5p, mmu-miR-297c-5p, mmu-miR-298-5p,
mmu-miR-299a-3p, mmu-miR-29a-3p, mmu-miR-29b-1-5p, mmu-miR-29b-2-5p, mmu-miR-29b-3p, mmu-miR-29c-3p, mmu-miR-301a-3p, mmu-miR-301b-3p, mmu-miR-302a-3p, mmu-miR-302b-3p, mmu-miR-302d-3p, mmu-miR-3057-5p, mmu-miR-3058-5p, mmu-miR-3059-5p, mmu-miR-3060-3p, mmu-miR-3061-3p, mmu-miR-3064-3p, mmu-miR-3064-5p, mmu-miR-3065-5p, mmu-miR-3069-3p, mmu-miR-3071-5p, mmu-miR-3074-2-3p, mmu-miR-3074-5p, mmu-miR-3076-3p, mmu-miR-3078-5p,
mmu-miR-3082-5p, mmu-miR-3085-3p, mmu-miR-3086-3p, mmu-miR-3087-3p, mmu-miR-3089-5p, mmu-miR-3090-3p, mmu-miR-3090-5p, mmu-miR-3095-3p, mmu-miR-3097-3p, mmu-miR-3097-5p, mmu-miR-30a-5p, mmu-miR-30b-5p, mmu-miR-30c-5p, mmu-miR-30d-5p, mmu-miR-30e-5p, mmu-miR-31-5p, mmu-miR-3102-3p, mmu-miR-3102-5p, mmu-miR-3103-3p, mmu-miR-3105-5p, mmu-miR-3106-5p, mmu-miR-3108-5p, mmu-miR-3110-3p, mmu-miR-3110-5p, mmu-miR-3112-5p,
mmu-miR-3113-5p, mmu-miR-32-5p, mmu-miR-320-3p, mmu-miR-322-5p, mmu-miR-323-3p, mmu-miR-323-5p, mmu-miR-324-3p, mmu-miR-324-5p, mmu-miR-326-3p, mmu-miR-327, mmu-miR-328-3p, mmu-miR-329-3p, mmu-miR-329-5p, mmu-miR-33-3p, mmu-miR-33-5p, mmu-miR-330-5p, mmu-miR-331-3p, mmu-miR-335-3p, mmu-miR-335-5p, mmu-miR-337-3p, mmu-miR-338-3p, mmu-miR-338-5p, mmu-miR-339-5p, mmu-miR-340-5p, mmu-miR-342-3p,
mmu-miR-343, mmu-miR-344-3p, mmu-miR-344d-3p, mmu-miR-344e-3p, mmu-miR-344f-5p, mmu-miR-345-3p, mmu-miR-346-3p, mmu-miR-3470a, mmu-miR-3470b, mmu-miR-3471, mmu-miR-3473a, mmu-miR-3473c, mmu-miR-3473d, mmu-miR-3475-3p, mmu-miR-34a-5p, mmu-miR-34b-5p, mmu-miR-34c-5p, mmu-miR-350-3p, mmu-miR-351-5p, mmu-miR-3572-3p, mmu-miR-362-3p, mmu-miR-362-5p, mmu-miR-363-3p, mmu-miR-363-5p, mmu-miR-367-3p,
mmu-miR-369-3p, mmu-miR-370-3p, mmu-miR-374b-5p, mmu-miR-374c-5p, mmu-miR-375-3p, mmu-miR-376b-3p, mmu-miR-376c-3p, mmu-miR-377-3p, mmu-miR-378a-3p, mmu-miR-381-3p, mmu-miR-382-3p, mmu-miR-382-5p, mmu-miR-384-5p, mmu-miR-3961, mmu-miR-3967, mmu-miR-3970, mmu-miR-3971, mmu-miR-409-3p, mmu-miR-410-3p, mmu-miR-411-3p, mmu-miR-411-5p, mmu-miR-412-3p, mmu-miR-421-3p, mmu-miR-425-5p, mmu-miR-429-3p,
mmu-miR-431-5p, mmu-miR-434-3p, mmu-miR-448-3p, mmu-miR-449a-5p, mmu-miR-449b, mmu-miR-449c-5p, mmu-miR-450b-3p, mmu-miR-450b-5p, mmu-miR-451a, mmu-miR-452-3p, mmu-miR-452-5p, mmu-miR-465a-3p, mmu-miR-465a-5p, mmu-miR-465b-3p, mmu-miR-465b-5p, mmu-miR-465c-3p, mmu-miR-465c-5p, mmu-miR-466a-3p, mmu-miR-466a-5p, mmu-miR-466b-3p, mmu-miR-466b-5p, mmu-miR-466c-3p, mmu-miR-466c-5p, mmu-miR-466d-3p, mmu-miR-466d-5p,
mmu-miR-466e-3p, mmu-miR-466e-5p, mmu-miR-466f, mmu-miR-466f-3p, mmu-miR-466g, mmu-miR-466h-3p, mmu-miR-466h-5p, mmu-miR-466i-3p, mmu-miR-466i-5p, mmu-miR-466j, mmu-miR-466k, mmu-miR-466l-3p, mmu-miR-466l-5p, mmu-miR-466m-3p, mmu-miR-466m-5p, mmu-miR-466n-3p, mmu-miR-466n-5p, mmu-miR-466o-3p, mmu-miR-466o-5p, mmu-miR-466p-3p, mmu-miR-466p-5p, mmu-miR-466q, mmu-miR-467a-5p, mmu-miR-467f, mmu-miR-467g,
mmu-miR-470-5p, mmu-miR-471-3p, mmu-miR-483-5p, mmu-miR-488-3p, mmu-miR-494-3p, mmu-miR-495-3p, mmu-miR-497a-5p, mmu-miR-503-5p, mmu-miR-504-5p, mmu-miR-509-5p, mmu-miR-5101, mmu-miR-5104, mmu-miR-511-3p, mmu-miR-511-5p, mmu-miR-5110, mmu-miR-5114, mmu-miR-5119, mmu-miR-5121, mmu-miR-5124a, mmu-miR-5125, mmu-miR-5127, mmu-miR-5135, mmu-miR-532-3p, mmu-miR-532-5p, mmu-miR-539-3p,
mmu-miR-539-5p, mmu-miR-541-5p, mmu-miR-543-3p, mmu-miR-546, mmu-miR-547-3p, mmu-miR-568, mmu-miR-574-5p, mmu-miR-582-5p, mmu-miR-590-3p, mmu-miR-590-5p, mmu-miR-592-5p, mmu-miR-599, mmu-miR-615-5p, mmu-miR-653-5p, mmu-miR-654-3p, mmu-miR-664-3p, mmu-miR-665-3p, mmu-miR-666-3p, mmu-miR-667-3p, mmu-miR-668-3p, mmu-miR-669a-3-3p, mmu-miR-669a-3p, mmu-miR-669a-5p, mmu-miR-669b-5p, mmu-miR-669c-3p,
mmu-miR-669d-5p, mmu-miR-669e-5p, mmu-miR-669f-3p, mmu-miR-669f-5p, mmu-miR-669g, mmu-miR-669h-3p, mmu-miR-669k-3p, mmu-miR-669l-5p, mmu-miR-669m-3p, mmu-miR-669m-5p, mmu-miR-669n, mmu-miR-669o-3p, mmu-miR-669p-5p, mmu-miR-672-3p, mmu-miR-674-5p, mmu-miR-675-3p, mmu-miR-676-3p, mmu-miR-677-5p, mmu-miR-679-3p, mmu-miR-684, mmu-miR-686, mmu-miR-687, mmu-miR-691, mmu-miR-692, mmu-miR-693-5p,
mmu-miR-694, mmu-miR-696, mmu-miR-698-3p, mmu-miR-7013-3p, mmu-miR-7018-3p, mmu-miR-7023-3p, mmu-miR-703, mmu-miR-706, mmu-miR-7068-3p, mmu-miR-709, mmu-miR-710, mmu-miR-712-5p, mmu-miR-713, mmu-miR-717, mmu-miR-721, mmu-miR-7214-5p, mmu-miR-7234-5p, mmu-miR-741-3p, mmu-miR-742-3p, mmu-miR-743a-3p, mmu-miR-743b-3p, mmu-miR-743b-5p, mmu-miR-758-3p, mmu-miR-759, mmu-miR-760-5p,
mmu-miR-761, mmu-miR-764-3p, mmu-miR-764-5p, mmu-miR-770-3p, mmu-miR-7a-1-3p, mmu-miR-7a-2-3p, mmu-miR-7a-5p, mmu-miR-7b-5p, mmu-miR-804, mmu-miR-8103, mmu-miR-873a-5p, mmu-miR-874-3p, mmu-miR-875-3p, mmu-miR-875-5p, mmu-miR-876-5p, mmu-miR-879-3p, mmu-miR-882, mmu-miR-883a-3p, mmu-miR-883a-5p, mmu-miR-883b-3p, mmu-miR-883b-5p, mmu-miR-9-5p, mmu-miR-92a-3p, mmu-miR-92b-3p, mmu-miR-93-5p,
mmu-miR-96-3p, mmu-miR-96-5p, mmu-miR-98-5p, mmu-miR-99b-5p
